SEPSECS (Homo sapiens): relations recorded in curated interaction databases

SEPSECS interacts with ABLIM1 (IntAct/BioGRID) [PMID 26186194, 28514442, 33961781]; COP1 (IntAct/BioGRID) [PMID 28514442, 33961781]; CPPED1 (IntAct/BioGRID) [PMID 26186194, 28514442]; DTX2 (IntAct/BioGRID) [PMID 32296183]; HEXIM1 (BioGRID) [PMID 29845934]; HNF4A (BIND) [PMID 14988562]; ITFG1 (BioGRID) [PMID 25437307]; KCMF1 (BioGRID) [PMID 35831314]; LZTFL1 (IntAct/BioGRID) [PMID 27173435]; MTMR2 (BioGRID) [PMID 27432908, 28675297]; RBPJ (IntAct/BioGRID) [PMID 25609649]; RCOR1 (BioGRID) [PMID 35831314]; RNASEL (IntAct/BioGRID) [PMID 32707033]; RPLP1 (BioGRID) [PMID 35831314]; SNX29 (BioGRID) [PMID 33961781]; SOX2 (IntAct/BioGRID) [PMID 23667531]; TNFAIP3 (IntAct/BioGRID) [PMID 30561431]; XPO1 (BioGRID) [PMID 26673895]; YBX1 (IntAct) [PMID 23986595].
SEPSECS is in a complex with SEPHS1 (CORUM) [PMID 28414460]; SEPHS2 (CORUM) [PMID 28414460].